Organism: Homo sapiens
Source: Harmonizome dataset COMPARTMENTS Text-mining Protein Localization Evidence Scores
Set type: cellular component
Association: protein-cellular component associations from automated text-mining of biomedical literature
Measurement: association by text-mining

Genes (738):
PXN, VCL, SRC, FN1, PTK2, COL17A1, AKT1, PTK2B, ILK, ZYX, BCAR1, RAC1, RAC3, CRK, SEBOX, TNS1, ITGB4, ITGB1, CDC42, PTPN11, VASP, SDC4, PTPN12, FERMT1, ITGB6,
CSK, GRB2, MMP2, ITGB7, ITGB8, FYN, ITGA6, TLN1, FERMT2, GIT1, MMP9, ITGB3, CDH1, GRB7, COL7A1, EGFR, PTPRD, PARVA, DLC1, CTTN, ITGB2, DNM2, ARHGAP35, NEDD9, PTEN,
LAMB3, JUN, TNC, TRIP6, TNS2, LAMB2, PTPN3, GRP, LAMC2, ITGA5, TNS4, PARVB, ARHGEF7, MAPK3, BCAR3, LPP, PLAU, PAK1, MSN, RB1CC1, CD44, EZR, GIT2, THBS1, TGFB1,
ITGAV, SPP1, LHX3, DOCK1, CAV1, PKN1, RDX, MET, CRKL, EPHA2, LPXN, VEGFA, ROCK1, LASP1, KDR, ARHGAP1, DST, MYLK, STARD13, IGF1, ZHX2, CCND1, ERBB2, STAT3, SAR1A,
FERMT3, LIMS2, LIMS3, CASP3, RHOB, RAPGEF1, RAP2B, CBL, ARF3, ARHGAP18, FGF2, RAB1B, CIB1, DMD, LYN, CXCL12, PTPN1, MTOR, PALLD, CDH2, TP53, RASA1, MAPK8, PLEC, ASAP1,
IGF1R, CDH5, FLNA, ACTN4, ZFYVE21, HGF, DSP, MAPK14, LAMA3, CD151, ITGA3, NCK2, GRPR, PSMC6, MAPK1, PFN1, MBTPS1, EFNA1, TNS3, PARVG, ROCK1P1, RACK1, APBB1IP, MAPK11, SYK,
FLT4, PTS, ICAM1, PLEK, SORBS1, JAK2, ITGA2, RAC2, TGM2, PLG, VCAM1, FOS, ITGA7, ITGA2B, IRS1, HRAS, IBSP, SDC1, CDKN2A, KLF8, GSN, KRT3, ZNF384, ITGA4, PFN2,
TLN2, VAV2, MMP14, CCN2, ARHGEF28, PFN4, FLT1, ITGB1BP1, TNF, LIMS1, RSU1, INPPL1, BGLAP, ARHGDIA, ARHGEF6, SLC25A16, ROCK2, TM4SF5, GRB14, RPS6KB1, CALR, INS, CDKN1A, ERBB3, SMAD2,
CD79A, FLNC, FSCN1, IVL, EDN1, NID1, CTNND1, UTRN, SORBS2, CD9, CDK20, TES, MGAT5, NPHP1, CAST, EFS, TJP1, DAG1, SDC2, ESR1, TPM1, F2R, SHB, LIM2, CALD1,
ALPG, ALPL, ALPP, NEBL, TYRO3, NRP1, GSTA1, WASL, MACF1, LIMK1, GSTA3, VAV1, GSTA2, GSTA4, KNG1, ARHGAP31, PKD1, PGM5, MMP13, PPFIA1, CCN1, RUNX2, MYOC, TIMP2, FOCAD,
PLCG1, MMP7, FGF1, LCK, FHL2, INSR, ABL1, EPHB4, MMP1, ALB, RHOJ, SYNM, YES1, MARCKS, EGFL6, FBN1, COL22A1, CAPN2, PI3, TIMP1, DSG3, RRAS, ABCF2, B3GNT6, MARK2,
AJUBA, ZER1, BMX, RTCB, SMAD3, SRF, ACTB, XIRP2, GRB10, EPHB2, COL18A1, EPHA1, HECTD1, ACTA1, NET1, CXCR4, SPARC, PTPRH, MAP4K5, SDCBP, RND3, EPB41, CCKBR, FHL1, GP6,
DSG1, ITGB5, MYLK3, MMP3, PARP1, TTC9, NEB, NTN1, CFL1, S100A4, KRT14, NPS, MIR197, ASAP2, ARAP2, PEPD, ACTG1, PRKD3, NOS3, CCN3, ACTN1, HSP90AA1, RET, ANKRD28, TGFB1I1,
GSK3B, JUP, DIXDC1, LOX, EGFL7, IL1B, STK4, LIMD1, NEO1, LAMA5, PRP4K, THY1, NRAS, MYOCD, CD82, GJA1, MYL2, TMSB4X, SIRPA, CCR1, TLK1, GAST, PLCG2, ATG13, ITGA1,
ITGA8, RECK, ESAM, BHLHE22, WNT5A, RAP1A, SLC12A4, ISL1, TESK1, PDCD10, PTGS2, LRPAP1, NF2, EVL, XIRP1, PHACTR4, PACSIN2, RABL3, ANK1, FGR, NELL1, RTKN, BMP2, LAMA2, RAVER1,
STK25, DAP, RHOA, EPS8, ULK1, CASP8, PDGFB, COL1A1, CTNNB1, OCLN, MAPK7, MAP2K1, RAPH1, HCK, CXCL8, FMN1, SRCIN1, SEMA3A, SERPINE1, ANGPT2, ANXA5, ITGB1BP2, RHOBTB2, FGF7, DDR1,
NRP2, ARHGEF2, KCNG2, COL13A1, CD47, LGI3, ADAM12, KRAS, MIR95, MUC4, ARF6, NOX1, FLNB, PPP1R12A, TYK2, MYL12A, FLII, WAS, SCARA5, XIAP, ARHGAP10, TNK2, NGF, AXL, SOS1,
CCR5, MCF2, TIAM1, TRPM7, FBLN2, VWF, CDK2, CALM3, CALM2, FGFR2, CALM1, BSG, EVPL, MERTK, DCN, SEMA3E, BST1, PODXL, LGALS3, IL32, GFAP, LOXL2, CSPG4, CDK4, HBEGF,
FLG, PIK3CG, AR, CDCP1, LMO7, EPHA3, MYOM1, ENPP2, MAPK9, IQGAP1, PTGER2, EFNB2, MARK3, PPP2CA, LPAR2, IRS2, DAB2, CCNB1, PLAT, CASP6, STARD8, CD34, MIR15B, RPSA, FBLIM1,
MYCN, VCAN, TMIGD2, PGR, PPP1CA, CPNE3, PAK2, MDM2, ANKRD13A, RHOU, PCNA, CDK5, BCL2L1, BCAM, HNRNPU, BIRC5, HRG, ARHGAP30, DYRK1A, TENM4, SLK, ETS1, ITGAM, EPHA5, GRAP2,
ARAP3, KRT12, PF4, ARHGEF12, PDLIM2, BAX, EDNRB, EPHA4, COL6A3, DES, KLHL11, SELE, CRIP2, RALA, RHOD, CDKN1B, CAV2, MAP2K7, TGFBI, SEMA3B, LAYN, SFTPA2, GPR52, AMER2, FSCN3,
CTHRC1, TNXA, TNXB, PDGFRB, PKD1P6, GRN, PTPA, MIR223, PLK4, ERBB4, COL3A1, SCRIB, TXNDC9, EFNB3, ECM1, ARF5, IL6, NFKBIA, POSTN, ARHGAP11A, NCKIPSD, PPP6C, PPP3CC, FSCN2, NOX4,
SOCS3, NUDT16L1, MMP12, NHSL1, NHSL2, PPP5C, DCC, PPP2CB, EPHA7, ELANE, PTPN14, CHCHD2, EIF4EBP1, PLXNC1, TIAM2, EIF4E, PPL, KRT4, TESK2, THSD7A, ETV4, ANXA2, DMTF1, TTN, LCP2,
DUX4L9, RIPK1, DUX4L4, ACHE, FBLN7, CCN4, SLC16A11, PPP3CB, CAPNS1, PLEKHH2, PPEF1, ASB2, PNMA6A, RALGAPA1, HAS2, FGFR3, TRIM15, LAMC1, ZDHHC1, CCL4, EPHB1, AMER3, NECTIN1, ATG101, PPP3CA,
RB1, ARFGEF2, CSRP2, ARF1, INPP5D, RAP1B, PIK3R3, PPP1CB, SVIL, TGFB2, B4GALNT3, LDB2, PNPLA5, PIK3CA, PAG1, AKT2, F11R, KCNH1, PVR, SPDEF, CDK1, PRKN, ALOX5AP, PPFIA2, FRK,
CDSN, CMA1, MKX, CIB2, GAS2, EIF6, DSC2, LORICRIN, VAMP5, LAD1, LDB3, DMPK, MYH7B, LAX1, MRPL12, SFRP4, PPP1CC, JAK1, COL5A2, SH2D3C, PNCK, CXCR1, TSC2, PLXND1, LPAR6,
ADAM15, MYOT, NES, ATP5MC3, DSC3, MUC21, GPC6, EIF1, DSG2, SGCD, MYOZ1, DUX4L8, CADM4, AKR1C4, SNX5, BHLHE23, MST1, SOX18, ERBIN, SACS, TNMD, COL6A2, SNTA1, COMP, COL14A1,
ASB14, HLA-DRB1, GJB6, SGCB, MUC5B, PRG4, APLF, ITGA9, KRT10, THBS4, KRT13, KRT1, KANK1, SFN, KRT5, MATN3, BNC1, SCX, SSPN, SV2B, WNT2, TP63, LHB, SPRY1, MALL,
TMPRSS15, SLC25A4, GPR83, CLTC, IPO7, CAV3, TFDP3, HUWE1, DSC1, HOXC8, KRT19, COL6A1, HDAC4, SRRM1, LHX2, MYH1, FGF8, HOXA5, CHAT, PKP3, MBTPS2, FCGRT, PINX1, PGM1, SURF1,
LDB1, DDN, IL1A, BCHE, CLCN2, ADRA1D, ABCA12, MYOM2, EREG, MYOD1, SPTLC1, PTPRU, PABPN1

Set: cell-substrate junction
A cell junction that forms a connection between a cell and the extracellular matrix. (Gene Ontology, GO_0030055)
